GO term: negative regulation of shelterin complex assembly
Species: Macaca mulatta
Database: Gene Ontology annotations
Description: Any process that stops, prevents or reduces the frequency, rate or extent of shelterin complex assembly.
Identifier: GO:1904791
Synonyms: down regulation of Pot1 complex assembly; down regulation of Pot1-Tpz1 complex assembly; down regulation of shelterin complex formation; down regulation of telosome assembly; down-regulation of Pot1 complex assembly; down-regulation of Pot1-Tpz1 complex assembly
Parent terms: is a negative regulation of protein-containing complex assembly; is a regulation of shelterin complex assembly
Regulates: negatively regulates shelterin complex assembly
Aspect: biological process
Evidence codes: IEA electronic annotation

Genes annotated directly (1):
- ZNF827 (zinc finger protein 827): involved in, IEA
